Organism: Mus musculus
Source: Alliance of Genome Resources disease annotations
Evidence codes: IEA electronic annotation; TAS traceable author statement

Associated genes (1):
- Fgfr3 (fibroblast growth factor receptor 3): implicated, TAS (Fgfr3<tm1.1Aomw>) PMID:19086028 | implicated via orthology, IEA based on FGFR3 (Hsa)

Disease: Muenke syndrome
A craniosyntosis characterized by autosomal dominant inheritance, uni- or bicoronal synostosis, macrocephaly, midfacial hypoplasia, and developmental delay that has material basis in a pro250 to agr (P250R) heterozygous mutation in the FGFR3 gene on chromosome 4p16.3.
Identifier: DOID:0060703
Synonyms: FGFR3-associated coronal synostosis; FGFR3-related craniosynostosis; MNKES; Muenke nonsyndromic coronal craniosynostosis; syndrome of coronal craniosynostosis
Parent terms: is a autosomal dominant disease; is a syndrome; is a craniosynostosis
